Organism: Homo sapiens
Source: miEAA, GO Annotations indirect mature

microRNAs (128):
hsa-miR-1976, hsa-miR-486-3p, hsa-miR-29b-3p, hsa-miR-142-5p, hsa-miR-664a-3p, hsa-miR-4722-3p, hsa-miR-4667-3p, hsa-miR-362-3p, hsa-miR-502-5p, hsa-miR-873-5p, hsa-miR-511-5p, hsa-miR-6755-5p, hsa-miR-4421, hsa-miR-940, hsa-miR-1283, hsa-miR-3915, hsa-miR-7161-5p, hsa-miR-1470, hsa-miR-607, hsa-miR-6841-3p, hsa-miR-3150b-3p, hsa-miR-6883-5p, hsa-miR-4731-5p, hsa-miR-216b-5p, hsa-miR-4689,
hsa-miR-145-5p, hsa-miR-3928-3p, hsa-miR-29a-3p, hsa-miR-542-3p, hsa-miR-6721-5p, hsa-miR-670-3p, hsa-miR-1305, hsa-miR-765, hsa-miR-155-5p, hsa-miR-5699-3p, hsa-miR-1207-5p, hsa-miR-149-3p, hsa-miR-4286, hsa-miR-6785-5p, hsa-miR-4705, hsa-miR-5003-5p, hsa-miR-665, hsa-miR-1909-3p, hsa-miR-6830-3p, hsa-miR-6826-5p, hsa-miR-548u, hsa-miR-4784, hsa-miR-3977, hsa-miR-1-3p, hsa-miR-5011-3p,
hsa-miR-337-3p, hsa-miR-6792-3p, hsa-miR-6807-5p, hsa-miR-5100, hsa-miR-548c-3p, hsa-miR-7152-5p, hsa-miR-6778-3p, hsa-miR-603, hsa-miR-6727-3p, hsa-miR-5093, hsa-miR-3148, hsa-miR-26b-5p, hsa-miR-195-5p, hsa-miR-1243, hsa-miR-185-5p, hsa-miR-142-3p, hsa-miR-376c-3p, hsa-miR-1224-5p, hsa-miR-192-5p, hsa-miR-27b-3p, hsa-miR-1285-5p, hsa-miR-6748-3p, hsa-miR-2115-5p, hsa-miR-215-5p, hsa-miR-3117-5p,
hsa-miR-4769-5p, hsa-miR-548m, hsa-miR-3671, hsa-miR-3937, hsa-miR-6124, hsa-miR-10b-3p, hsa-miR-516a-3p, hsa-miR-1915-5p, hsa-miR-4755-3p, hsa-miR-5589-5p, hsa-miR-4740-3p, hsa-miR-653-3p, hsa-miR-3124-3p, hsa-miR-186-3p, hsa-miR-141-5p, hsa-miR-4306, hsa-miR-7162-5p, hsa-miR-1304-3p, hsa-miR-516b-3p, hsa-miR-4762-5p, hsa-miR-4763-3p, hsa-miR-4644, hsa-miR-335-3p, hsa-miR-6722-3p, hsa-miR-329-3p,
hsa-miR-7106-5p, hsa-miR-485-5p, hsa-miR-335-5p, hsa-miR-3688-3p, hsa-miR-8485, hsa-miR-338-5p, hsa-miR-572, hsa-miR-1238-3p, hsa-miR-6858-5p, hsa-miR-4328, hsa-miR-3941, hsa-miR-6825-5p, hsa-miR-4691-5p, hsa-miR-6805-5p, hsa-miR-3942-3p, hsa-miR-497-5p, hsa-miR-101-3p, hsa-miR-4654, hsa-miR-6747-3p, hsa-miR-148b-3p, hsa-miR-642a-5p, hsa-miR-144-3p, hsa-miR-4279, hsa-miR-4728-5p, hsa-miR-375-3p,
hsa-miR-122-3p, hsa-miR-6749-3p, hsa-miR-7705

microRNA set: positive regulation of epithelial cell proliferation involved in wound healing (GO:0060054)
